Organism: Homo sapiens
Source: Human Phenotype Ontology gene annotations

Genes with this phenotype in their diseases (14):
- TGM1 (transglutaminase 1): Bathing suit ichthyosis (ORPHA:100976, frequent)
- KRT1 (keratin 1): Ichthyosis hystrix of Curth-Macklin (ORPHA:79503, occasional)
- SCN9A (sodium voltage-gated channel alpha subunit 9): neuropathy, hereditary sensory and autonomic, type 2A (OMIM:201300)
- VPS33B (VPS33B late endosome and lysosome associated): keratoderma-ichthyosis-deafness syndrome, autosomal recessive (OMIM:620009, 1/3)
- ATL1 (atlastin GTPase 1): neuropathy, hereditary sensory, type 1D (OMIM:613708)
- WNK1 (WNK lysine deficient protein kinase 1): neuropathy, hereditary sensory and autonomic, type 2A (OMIM:201300)
- SPTLC2 (serine palmitoyltransferase long chain base subunit 2): neuropathy, hereditary sensory and autonomic, type 1C (OMIM:613640, 1/5)
- TREX1 (three prime repair exonuclease 1): chilblain lupus 1 (OMIM:610448, 1/3)
- MPV17 (mitochondrial inner membrane protein MPV17): mitochondrial DNA depletion syndrome 6 (hepatocerebral type) (OMIM:256810)
- RETREG1 (reticulophagy regulator 1): neuropathy, hereditary sensory and autonomic, type 2A (OMIM:201300); neuropathy, hereditary sensory and autonomic, type 2B (OMIM:613115)
- GJB2 (gap junction protein beta 2): Keratoderma hereditarium mutilans (ORPHA:494, very frequent); keratoderma hereditarium mutilans (OMIM:124500)
- TRPV3 (transient receptor potential cation channel subfamily V member 3): Olmsted syndrome 1 (OMIM:614594, 1/6)
- NTRK1 (neurotrophic receptor tyrosine kinase 1): hereditary sensory and autonomic neuropathy type 4 (OMIM:256800)
- KIF1A (kinesin family member 1A): neuropathy, hereditary sensory and autonomic, type 2A (OMIM:201300); neuropathy, hereditary sensory, type 2C (OMIM:614213, 7/8)

Phenotype: Autoamputation of digits
The spontaneous detachment of a digit (finger or toe) from the body due to long standing pathology.
Identifier: HP:0007460
Parent terms: is a Autoamputation; is a Abnormal hand morphology
